Regulator: ALYREF (Aly/REF export factor)
Organism: Homo sapiens
Source: RegNetwork

Targets (5):
ALYREF DDX39B LEF1 MAGOH UPF3A
